Organism: Mus musculus
Source: Gene Ontology annotations
Aspect: molecular function
Evidence codes: IBA biological aspect of ancestor; IEA electronic annotation; IMP mutant phenotype; ISO sequence orthology; ISS sequence or structural similarity

Genes annotated directly (2):
- Il18r1: enables, IMP (occurs in monocyte; occurs in spleen) PMID:10227969; IMP (part of positive regulation of non-canonical NF-kappaB signal transduction) PMID:10227969; ISS; IBA; 2 more
- Il18rap: enables, ISS; IBA; IEA; ISO

GO term: interleukin-18 receptor activity
Combining with interleukin-18 and transmitting the signal from one side of the membrane to the other to initiate a change in cell activity.
Identifier: GO:0042008
Synonyms: IL-18 receptor activity; IL-18R
Parent terms: is a cytokine receptor activity
